Organism: Homo sapiens
Source: Enrichr library Elsevier Pathway Collection
Set type: genes taking part in a curated pathway
Resource: http://www.transgene.ru/disease-pathways/

Genes (25):
- SLC2A1 (solute carrier family 2 member 1)
- PDX1 (pancreatic and duodenal homeobox 1)
- UCP2 (uncoupling protein 2)
- GCGR (glucagon receptor)
- CREB1 (cAMP responsive element binding protein 1)
- KCNJ11 (potassium inwardly rectifying channel subfamily J member 11)
- SOD1 (superoxide dismutase 1)
- PFKFB2 (6-phosphofructo-2-kinase/fructose-2,6-biphosphatase 2)
- GIPR (gastric inhibitory polypeptide receptor)
- CYP2E1 (cytochrome P450 family 2 subfamily E member 1)
- NOS2 (nitric oxide synthase 2)
- NOX1 (NADPH oxidase 1)
- GIP (gastric inhibitory polypeptide)
- GNAS (GNAS complex locus)
- GLP1R (glucagon like peptide 1 receptor)
- PPARG (peroxisome proliferator activated receptor gamma)
- INS (insulin)
- DPP4 (dipeptidyl peptidase 4)
- ABCC8 (ATP binding cassette subfamily C member 8)
- ATP2A2 (ATPase sarcoplasmic/endoplasmic reticulum Ca2+ transporting 2)
- GCK (glucokinase)
- G6PC2 (glucose-6-phosphatase catalytic subunit 2)
- GCKR (glucokinase regulator)
- NFE2L2 (NFE2 like bZIP transcription factor 2)
- CAT (catalase)

Set: beta-Cell Recovery in Diabetes Mellitus
